# retinal outer nuclear layer degeneration

Organism: Mus musculus (genes given as human orthologs)
Source: Harmonizome dataset MPO Gene-Phenotype Associations
Set type: phenotype
Association: gene-phenotype associations from phenotyping studies of knockout mice
Measurement: association by various assays depending on phenotype

a retrogressive impairment or destruction of the retinal layer that contains the nuclei and cell bodies of rods and cones (Mammalian Phenotype Ontology, MP_0008518)

Genes (21):
- ARL3 (ARF like GTPase 3)
- ASIC3 (acid sensing ion channel subunit 3)
- ATP1B2 (ATPase Na+/K+ transporting subunit beta 2)
- ATXN7 (ataxin 7)
- BBS1 (Bardet-Biedl syndrome 1)
- CCL13 (C-C motif chemokine ligand 13)
- CCR2 (C-C motif chemokine receptor 2)
- CLCN2 (chloride voltage-gated channel 2)
- CRX (cone-rod homeobox)
- GNGT1 (G protein subunit gamma transducin 1)
- IL6 (interleukin 6)
- NR2E3 (nuclear receptor subfamily 2 group E member 3)
- PDE6B (phosphodiesterase 6B)
- PROM1 (prominin 1)
- PRPH2 (peripherin 2)
- RDH13 (retinol dehydrogenase 13)
- RHO (rhodopsin)
- RPE65 (retinoid isomerohydrolase RPE65)
- TUB (TUB bipartite transcription factor)
- TULP1 (TUB like protein 1)
- VLDLR (very low density lipoprotein receptor)

Link: http://www.informatics.jax.org/searches/Phat.cgi?id=MP:0008518
